# negative regulation of hippo signaling

Organism: Aspergillus nidulans FGSC A4
Source: Gene Ontology annotations
Aspect: biological process
Evidence codes: IBA biological aspect of ancestor

Any process that stops, prevents, or reduces the frequency, rate or extent of hippo signaling.

Genes annotated directly (1):
- ANIA_06611 (FAR11/STRIP family protein): involved in, IBA

Identifier: GO:0035331
Synonyms: negative regulation of hippo signaling pathway
Parent terms: is a regulation of hippo signaling; is a negative regulation of intracellular signal transduction
Regulates: negatively regulates hippo signaling
